Organism: Homo sapiens
Source: Harmonizome dataset CCLE Cell Line Gene CNV Profiles
Set type: cell line
Association: gene-cell line associations by copy number variation of gene across cell lines
Measurement: copy number variation by microarray

High copy number (82):
- BCL11B (BCL11 transcription factor B)
- ARHGAP24 (Rho GTPase activating protein 24)
- TM4SF20 (transmembrane 4 L six family member 20)
- C2orf80 (chromosome 2 open reading frame 80)
- COMMD6 (COMM domain containing 6)
- PARD3B (par-3 family cell polarity regulator beta)
- PAX5 (paired box 5)
- PLEKHM2 (pleckstrin homology and RUN domain containing M2)
- CT45A2 (cancer/testis antigen family 45 member A2)
- CT45A3 (cancer/testis antigen family 45 member A3)
- CT45A1 (cancer/testis antigen family 45 member A1)
- LINC00313 (long independently transcribed non-coding RNA 313)
- LINC00319 (long independently transcribed non-coding RNA 319)
- TRDN (triadin)
- SIK1 (salt inducible kinase 1)
- SIGLEC5 (sialic acid binding Ig like lectin 5)
- RUNX1-IT1 (RUNX1 intronic transcript 1)
- MIR802 (microRNA 802)
- HMX1 (H6 family homeobox 1)
- LOC650293
- SETD4 (SET domain containing 4)
- CBR1 (carbonyl reductase 1)
- USP17L9P (ubiquitin specific peptidase 17 like family member 9, pseudogene)
- USP17L11 (ubiquitin specific peptidase 17 like family member 11)
- USP17L12 (ubiquitin specific peptidase 17 like family member 12)
- USP17L17 (ubiquitin specific peptidase 17 like family member 17)
- USP17L13 (ubiquitin specific peptidase 17 like family member 13)
- USP17L19 (ubiquitin specific peptidase 17 like family member 19)
- USP17L10 (ubiquitin specific peptidase 17 like family member 10)
- USP17L22 (ubiquitin specific peptidase 17 like family member 22)
- USP17L28 (ubiquitin specific peptidase 17 like family member 28)
- USP17L21 (ubiquitin specific peptidase 17 like family member 21)
- USP17L20 (ubiquitin specific peptidase 17 like family member 20)
- USP17L6P (ubiquitin specific peptidase 17 like family member 6, pseudogene)
- USP17L5 (ubiquitin specific peptidase 17 like family member 5)
- USP17L18 (ubiquitin specific peptidase 17 like family member 18)
- USP17L29 (ubiquitin specific peptidase 17 like family member 29)
- USP17L26 (ubiquitin specific peptidase 17 like family member 26)
- USP17L27 (ubiquitin specific peptidase 17 like family member 27)
- USP17L30 (ubiquitin specific peptidase 17 like family member 30)
- USP17L24 (ubiquitin specific peptidase 17 like family member 24)
- USP17L25 (ubiquitin specific peptidase 17 like family member 25)
- USP17L15 (ubiquitin specific peptidase 17 like family member 15)
- RUNX1 (RUNX family transcription factor 1)
- SIM2 (SIM bHLH transcription factor 2)
- CHAF1B (chromatin assembly factor 1 subunit B)
- CBR3 (carbonyl reductase 3)
- DYRK1A (dual specificity tyrosine phosphorylation regulated kinase 1A)
- CBR3-AS1 (CBR3 antisense RNA 1)
- DNMT3L (DNA methyltransferase 3 like)
- ICOSLG (inducible T cell costimulator ligand)
- VPS26C (VPS26 endosomal protein sorting factor C)
- DSCR9 (Down syndrome critical region 9)
- RIPPLY3 (ripply transcriptional repressor 3)
- PIGP (phosphatidylinositol glycan anchor biosynthesis class P)
- MORC3 (MORC family CW-type zinc finger 3)
- CLDN14 (claudin 14)
- CFAP410 (cilia and flagella associated protein 410)
- PFKL (phosphofructokinase, liver type)
- AIRE (autoimmune regulator)
- DSCAM-IT1 (DSCAM intronic transcript 1)
- LINC00323 (long independently transcribed non-coding RNA 323)
- DSCAM-AS1 (DSCAM antisense RNA 1)
- MIR4760 (microRNA 4760)
- KCNJ6 (potassium inwardly rectifying channel subfamily J member 6)
- PLAC4 (placenta associated 4)
- MIR3197 (microRNA 3197)
- FAM3B (FAM3 metabolism regulating signaling molecule B)
- MX2 (MX dynamin like GTPase 2)
- MX1 (MX dynamin like GTPase 1)
- SERHL (serine hydrolase like (pseudogene))
- BACE2 (beta-secretase 2)
- DEFB131A (defensin beta 131A)
- RIPK4 (receptor interacting serine/threonine kinase 4)
- LINC00479 (long independently transcribed non-coding RNA 479)
- LINC00111 (long independently transcribed non-coding RNA 111)
- LINC00112 (long independently transcribed non-coding RNA 112)
- DOP1B (DOP1 leucine zipper like protein B)
- PRDM15 (PR/SET domain 15)
- GATD3 (glutamine amidotransferase class 1 domain containing 3)
- PWP2 (PWP2 small subunit processome component)
- LINC00114 (long independently transcribed non-coding RNA 114)

Low copy number (241):
DNM3, FAM163A, MRPL30, MITD1, VPREB1, SAYSD1, ZNG1B, LINC00226, IPMK, TRPM2, RXRG, HACD4, IFNB1, IFNW1, F8, HPX, BTG1, LAMB3, LPCAT1, NTRK2, COX4I1, NR3C1, PAK3, ETV6, TXK,
MIR650, ABCB5, LINC01619, ALMS1P1, KCNQ1, LINC00922, DIRC3, KANK1, ADAM10, HLCS, IGSF1, ABI3BP, ARHGAP26, PRR5L, BTLA, NFATC3, ESRP2, CD200, BEND3P3, MOB2, TARP, TRIO, ABCG2, IL1RAPL1, NCKAP5,
VSIG4, DPF3, WNT5A, MAP3K2, TBL1XR1, SELENOK, ACTR8, MIR3938, PRSS1, LRTM1, IGLL5, IFNA7, IFNA10, IL17RB, ESRG, RFT1, ERC2-IT1, DENND6A, TASOR, ARHGEF3-AS1, ARF4, ASB14, INO80, PDHB, APPL1,
KCTD6, ACOX2, RPP14, FAM107A, CACNA2D3-AS1, PRKCD, CTDSPL, TLCD4-RWDD3, DCP1A, PDE12, SLMAP, PXK, DNASE1L3, C5orf63, PRRC1, SPMIP10, MTAP, PRSS2, CHDH, FAM3D, HESX1, DNAH12, ABHD6, FBN2, MARCHF3,
CTXN3, LRP6, SLC12A2-DT, SLC12A2, HLA-DQA1, PRSS45P, ARHGAP22, CFAP20DC, FAM30A, SPATA12, TKT, OR51B5, IL17RD, CCK, IFNA16, EIF1B, SLC22A13, OXSR1, SNORA6, RPSA, SNORA62, CSRNP1, MOBP, XIRP1, CCR8,
BCL2L14, FLNB, WDR48, GORASP1, ACVR2B-AS1, MEGF10, SP140L, SFTPA1, MIR26A1, MYD88, PLCD1, VILL, IL1RAPL2, HIGD1A, RPL14, ZNF621, ZNF619, ZNF620, ACVR2B, CYP8B1, KRABD1, SLC25A38, TTC21A, LMNB1, SS18L2,
ZBTB47, NKTR, ACKR2, CCDC66, ENTPD3, ACAA1, DLEC1, CCDC13, CCDC13-AS1, KLHL40, MIR491, ZNF662, LYZL4, POMGNT2, XCR1, CX3CR1, SEC22C, SCN10A, SCN11A, ADAM6, CXCR6, EIF1B-AS1, EXOG, EYS, SNRK-AS1,
SNRK, ABHD5, CCR1, IFNA17, TCAIM, ZNF445, ZNF197, ZNF660, ZNF35, ZNF501, ZNF502, KIAA1143, ZKSCAN7, CCR9, ENTPD3-AS1, EXOSC7, CLEC3B, CDCP1, HHATL, CCR3, GASK1A, TMEM158, CCR2, CCR5, LINC01252,
CCRL2, LZTFL1, PRDM7, MIR128-2, MIR138-1, MIR564, TMEM42, TGM4, KIF15, SLC22A14, CRIPTO, LIMD1-AS1, LIMD1, ALS2CL, PRSS50, LOC100132146, PRSS46P, EPM2AIP1, LRRC2, LARS2-AS1, SLC6A20, DCLK3, RTP3, PTH1R, PRSS42P,
TOPAZ1, SACM1L, ZDHHC3, TMIE, TRANK1, XYLB, IFNA14, NRADDP, CCDC12, MYL3, KIF5B, APRG1, LTF, VIPR1, OR52N1, OR52N5

Gene list: REH
Human B cell precursor leukemia established from the peripheral blood of a 15-year-old North African girl with acute lymphoblastic leukaemia, ALL at first relapse, in 1973. (BRENDA Tissue and Enzyme Source Ontology, BTO_0001163)
